Gene set: Capillary Leak Syndrome
Species: Homo sapiens
Database: Harmonizome dataset CTD Gene-Disease Associations
Link: http://ctdbase.org/detail.go?type=disease&acc=MESH:D019559
Set type: disease
Association: gene-disease associations by manual literature curation
Measurement: association by literature curation

Genes (85):
- CDKN1B (cyclin dependent kinase inhibitor 1B)
- STAT3 (signal transducer and activator of transcription 3)
- CCND1 (cyclin D1)
- MKI67 (marker of proliferation Ki-67)
- XIAP (X-linked inhibitor of apoptosis)
- CDKN1A (cyclin dependent kinase inhibitor 1A)
- MYC (MYC proto-oncogene, bHLH transcription factor)
- IL10 (interleukin 10)
- SCD (stearoyl-CoA desaturase)
- BIRC2 (baculoviral IAP repeat containing 2)
- BCL2L11 (BCL2 like 11)
- BIRC5 (baculoviral IAP repeat containing 5)
- RB1 (RB transcriptional corepressor 1)
- BCL2 (BCL2 apoptosis regulator)
- CASP3 (caspase 3)
- PARP1 (poly(ADP-ribose) polymerase 1)
- MT2A (metallothionein 2A)
- MPO (myeloperoxidase)
- CASP9 (caspase 9)
- H2AX (H2A.X variant histone)
- FASLG (Fas ligand)
- CEBPB (CCAAT enhancer binding protein beta)
- CXCL8 (C-X-C motif chemokine ligand 8)
- DIABLO (diablo IAP-binding mitochondrial protein)
- EGF (epidermal growth factor)
- CCAR1 (cell division cycle and apoptosis regulator 1)
- CDK2 (cyclin dependent kinase 2)
- TP53 (tumor protein p53)
- ATF3 (activating transcription factor 3)
- CDK1 (cyclin dependent kinase 1)
- PPARD (peroxisome proliferator activated receptor delta)
- CASP2 (caspase 2)
- CASP8 (caspase 8)
- GSK3B (glycogen synthase kinase 3 beta)
- RAD51 (RAD51 recombinase)
- BBC3 (BCL2 binding component 3)
- CASP7 (caspase 7)
- TGM2 (transglutaminase 2)
- NR3C1 (nuclear receptor subfamily 3 group C member 1)
- CCND3 (cyclin D3)
- HSPA1B (heat shock protein family A (Hsp70) member 1B)
- CCNB1 (cyclin B1)
- VEGFA (vascular endothelial growth factor A)
- EIF4EBP1 (eukaryotic translation initiation factor 4E binding protein 1)
- VCAM1 (vascular cell adhesion molecule 1)
- F3 (coagulation factor III, tissue factor)
- MGMT (O-6-methylguanine-DNA methyltransferase)
- ATF4 (activating transcription factor 4)
- HIF1A (hypoxia inducible factor 1 subunit alpha)
- FAS (Fas cell surface death receptor)
- MAPK3 (mitogen-activated protein kinase 3)
- RPS6KB1 (ribosomal protein S6 kinase B1)
- TNF (tumor necrosis factor)
- MAPK1 (mitogen-activated protein kinase 1)
- PSAP (prosaposin)
- C1QA (complement C1q A chain)
- DDIT3 (DNA damage inducible transcript 3)
- MAP2K3 (mitogen-activated protein kinase kinase 3)
- BIRC3 (baculoviral IAP repeat containing 3)
- EGFR (epidermal growth factor receptor)
- MAP2K1 (mitogen-activated protein kinase kinase 1)
- VCAN (versican)
- CDKN2A (cyclin dependent kinase inhibitor 2A)
- CCN2 (cellular communication network factor 2)
- PTX3 (pentraxin 3)
- G6PD (glucose-6-phosphate dehydrogenase)
- WT1 (WT1 transcription factor)
- TLR4 (toll like receptor 4)
- TYMP (thymidine phosphorylase)
- NFKB2 (nuclear factor kappa B subunit 2)
- NFKB1 (nuclear factor kappa B subunit 1)
- MCL1 (MCL1 apoptosis regulator, BCL2 family member)
- MDM2 (MDM2 proto-oncogene)
- BCL2L1 (BCL2 like 1)
- AKT2 (AKT serine/threonine kinase 2)
- SKP2 (S-phase kinase associated protein 2)
- TNFSF10 (TNF superfamily member 10)
- HSPA1A (heat shock protein family A (Hsp70) member 1A)
- ICAM1 (intercellular adhesion molecule 1)
- BAX (BCL2 associated X, apoptosis regulator)
- BID (BH3 interacting domain death agonist)
- MAP2K6 (mitogen-activated protein kinase kinase 6)
- PTGS1 (prostaglandin-endoperoxide synthase 1)
- CCNA2 (cyclin A2)
- MMP9 (matrix metallopeptidase 9)
